Organism: Homo sapiens
Source: miEAA, miRPathDB GO Biological process mature

microRNAs (1):
hsa-miR-484

microRNA set: spliceosomal tri-snRNP complex assembly
